# dnajb1

Organism: Homo sapiens
Source: Harmonizome dataset GeneRIF Biological Term Annotations
Set type: biological term
Association: gene-biological term associations from literature-supported statements describing functions of genes
Measurement: association by literature curation

DnaJ (Hsp40) homolog, subfamily B, member 1.  (NCBI Entrez Gene Database, 3337)

Genes (9):
- TP53 (tumor protein p53)
- DNAJA1 (DnaJ heat shock protein family (Hsp40) member A1)
- HSPA4 (heat shock protein family A (Hsp70) member 4)
- HSPH1 (heat shock protein family H (Hsp110) member 1)
- DNAJA2 (DnaJ heat shock protein family (Hsp40) member A2)
- MDM2 (MDM2 proto-oncogene)
- DNAJB4 (DnaJ heat shock protein family (Hsp40) member B4)
- DNAJB1 (DnaJ heat shock protein family (Hsp40) member B1)
- HSPA1A (heat shock protein family A (Hsp70) member 1A)
